PMC8438179-DataSheet2.xlsx-JQ1 Down NeuroCoV Vs IIH TcMeta-Unnamed 1
Homo sapiens, Enrichr library Rummagene signatures

Study: PMC8438179
Set type: gene sets mined from supplementary tables of open-access papers
Resource: https://rummagene.com/

Labelled down (17):
- ATP9B (ATPase phospholipid transporting 9B)
- CASK (calcium/calmodulin dependent serine protein kinase)
- CEBPZ (CCAAT enhancer binding protein zeta)
- DNAJC1 (DnaJ heat shock protein family (Hsp40) member C1)
- EXOC3 (exocyst complex component 3)
- HERPUD1 (homocysteine inducible ER protein with ubiquitin like domain 1)
- NACA (nascent polypeptide associated complex subunit alpha)
- PHC3 (polyhomeotic homolog 3)
- PLCB1 (phospholipase C beta 1)
- PRKCQ (protein kinase C theta)
- SMC3 (structural maintenance of chromosomes 3)
- THOC7 (THO complex subunit 7)
- TM9SF3 (transmembrane 9 superfamily member 3)
- TNIP2 (TNFAIP3 interacting protein 2)
- UBR5 (ubiquitin protein ligase E3 component n-recognin 5)
- UFL1 (UFM1 specific ligase 1)
- UFM1 (ubiquitin fold modifier 1)
